Relations of Homo sapiens OTP in MSigDB transcription factor motif sets, through Pathway Commons

OTP has its expression controlled by ALX1; AR; ATF2; ATP12A; BPTF; CBFA2T2; CBFA2T3; CDC5L; CEBPD; CUX1; EGR4; EN1; ETS2; FOXA1; FOXC1; FOXO4; FOXQ1; GFI1; HLF; HMGA1; HNF4A; HOXA9; HSF1; HSF2; IRF1.
OTP has its expression controlled by JUN; LEF1; MAF; MECOM; MEIS1; MYOD1; MYOG; NF1; NFIL3; NKX2-1; NR1H4; NR3C1; ONECUT1; PAX6; PBX1; PDX1; PGR; POU1F1; POU2F1; RUNX1; RUNX2; SP1; SPI1; TRAF4; VSX1.
OTP has its expression controlled by ZEB1; ZHX2.